Caaaa
Caenorhabditis elegans, WormBase anatomy annotations

embryonic cell

Identifier: WBbt:0005899
Parent terms: is a embryonic cell

Genes expressed here (3):
- hcp-3 (Histone H3-like centromeric protein hcp-3): uncertain, WBPaper00005281
- hlh-2 (Helix-loop-helix protein hlh-2): WBPaper00002826
- pal-1 (Homeobox protein pal-1): WBPaper00004499

Genes expressed here: WBPaper00040986 (35):
attf-2, B0310.2, cdc-5L, ceh-21, ceh-41, cwn-1, dhhc-10, eef-1A.1, egl-27, egl-5, elt-6, eor-1, F16B12.6, hmg-1.2, lin-26, mab-5, mep-1, mml-1, moe-3, nhr-171, nhr-23, nhr-25, nhr-57, nhr-69, pbrm-1,
pha-4, R144.3, saeg-2, skr-8, sma-9, sup-37, swsn-7, T22C8.3, tbx-8, tbx-9
